Organism: Sus scrofa
Source: Gene Ontology annotations
Aspect: biological process
Evidence codes: IBA biological aspect of ancestor; IEA electronic annotation

Genes annotated directly (3):
- CELSR1 (cadherin EGF LAG seven-pass G-type receptor 1): involved in, IEA
- CELSR2 (cadherin EGF LAG seven-pass G-type receptor 2): involved in, IEA
- DLL4 (delta like canonical Notch ligand 4): involved in, IEA

Genes annotated directly: involved in, IBA (32):
- HOXC6 (homeobox C6)
- HOXC9 (homeobox C9)
- HOXD9 (homeobox D9)
- HEYL (hes related family bHLH transcription factor with YRPW motif like)
- HOXD4 (homeobox D4)
- HOXB8 (homeobox B8)
- HOXC4 (homeobox C4)
- HES5 (hes family bHLH transcription factor 5)
- HEY1 (hes related family bHLH transcription factor with YRPW motif 1)
- HES6 (hes family bHLH transcription factor 6)
- HOXA7 (homeobox A7)
- HOXB6 (homeobox B6)
- HEY2 (hes related family bHLH transcription factor with YRPW motif 2)
- HES7 (hes family bHLH transcription factor 7)
- HOXB4 (homeobox B4)
- HES3 (hes family bHLH transcription factor 3)
- HOXB7 (homeobox B7)
- HES1 (hes family bHLH transcription factor 1)
- HOXB5 (homeobox B5)
- BHLHE40 (basic helix-loop-helix family member e40)
- HOXB9 (homeobox B9)
- HES2 (hes family bHLH transcription factor 2)
- HOXB3 (homeobox B3)
- BHLHE41 (basic helix-loop-helix family member e41)
- HOXA9 (homeobox A9)
- HOXA4 (homeobox A4)
- HOXA3 (homeobox A3)
- HOXD3 (homeobox D3)
- HOXA5 (homeobox A5)
- HES4 (hes family bHLH transcription factor 4)
- HELT (helt bHLH transcription factor)
- HOXC5 (homeobox C5)

Further genes annotated to more specific terms (36):
- DLL1 (delta like canonical Notch ligand 1)
- TDRD6 (tudor domain containing 6)
- NEUROG1 (neurogenin 1)
- TBX18 (T-box transcription factor 18)
- TDRD1 (tudor domain containing 1)
- FOXC1 (forkhead box C1)
- TAF10 (TATA-box binding protein associated factor 10)
- LOC100524517
- MESP1 (mesoderm posterior bHLH transcription factor 1)
- CDX2 (caudal type homeobox 2)
- WNT5A (Wnt family member 5A)
- PLD6 (phospholipase D family member 6)
- CER1 (cerberus 1, DAN family BMP antagonist)
- CDX1 (caudal type homeobox 1)
- MESP2 (mesoderm posterior bHLH transcription factor 2)
- TDRD5 (tudor domain containing 5)
- SIX2 (SIX homeobox 2)
- PPP2R3A (protein phosphatase 2 regulatory subunit B''alpha)
- KRIT1 (KRIT1 ankyrin repeat containing)
- SSBP3 (single stranded DNA binding protein 3)
- LHX1 (LIM homeobox 1)
- PLXNA2 (plexin A2)
- TDRD7 (tudor domain containing 7)
- FOXB1 (forkhead box B1)
- FOXC2 (forkhead box C2)
- NKX3-1 (NK3 homeobox 1)
- CDX4 (caudal type homeobox 4)
- CRB2 (crumbs cell polarity complex component 2)
- TIFAB (TIFA inhibitor)
- WT1 (WT1 transcription factor)
- TDRKH (tudor and KH domain containing)
- ATP6AP2 (ATPase H+ transporting accessory protein 2)
- LEFTY2 (left-right determination factor 2)
- SHH (sonic hedgehog signaling molecule)
- PRICKLE1 (prickle planar cell polarity protein 1)
- SEMA3C (semaphorin 3C)

GO term: anterior/posterior pattern specification
The regionalization process in which specific areas of cell differentiation are determined along the anterior-posterior axis. The anterior-posterior axis is defined by a line that runs from the head or mouth of an organism to the tail or opposite end of the organism.
Identifier: GO:0009952
Parent terms: is a regionalization
Child terms with annotated genes: somitogenesis (13); thorax and anterior abdomen determination (3); anterior/posterior axis specification (23); rostrocaudal neural tube patterning (2); neural plate anterior/posterior regionalization (2)
